Set: Panic Disorder
Species: Homo sapiens
Database: Harmonizome dataset DisGeNET Gene-Disease Associations
Description: An anxiety disorder that is characterized by unexpected and repeated episodes of intense fear accompanied by physical symptoms that may include chest pain, heart palpitations, shortness of breath, dizziness, or abdominal distress. (Human Disease Ontology, DOID_594)
Link: https://www.disgenet.org/browser/0/1/0/C0030319
Set type: disease
Association: gene-disease associations curated from genetic association studies
Measurement: genetic association by data aggregation from genome-wide association and other genetic association studies

Genes (164):
ACE, ADORA2A, ADRA2A, AGT, AGTR1, AKR1C1, AKR1C3, ALAD, ANGPT2, ANO2, APOE, ARSI, ASIC1, ASIC2, AVPR1B, BDKRB1, BDKRB2, BDNF, CALCOCO1, CBLIF, CCK, CCKAR, CCKBR, CCL4L1, CDS1,
CFAP46, CHRNA4, CLU, COMT, CREM, CRH, CRHR1, CRHR2, CRP, CUX1, CYP2B6, CYP2C19, DAOA, DEAF1, DGKH, DRD1, DRD2, DRD4, DTNBP1, DYNLL2, EFHC2, ELK3, ELN, EPHB1, FOXP3,
GABBR1, GABRA5, GABRA6, GABRB3, GAD1, GAD2, GAL, GANC, GDNF, GFRA4, GHRL, GLO1, GLRB, GPM6A, GPR65, GPX1, GRM2, GRP, GRPR, HCLS1, HCRT, HCRTR1, HCRTR2, HECA, HLA-B,
HLA-DRB1, HP, HTR1A, HTR2A, HTR2C, HTR3A, IKBKE, IL10, IL1R1, IL2, IL2RB, IL6, INS, KHSRP, KRT7, LDHA, LDHB, LEP, LINC02210-CRHR1, LRRC8E, LSAMP, MANEA, MAOA, MAP2K7, MBL2,
MECP2, MPEG1, NAGLU, NBAS, NGFR, NOS1, NOS2, NPL, NPPA, NPS, NPSR1, NPY, NPY5R, NTRK2, NTRK3, OGA, OGG1, OPN1SW, OPRK1, OXTR, PDE4B, PEPD, PER2, PGR, PKP1,
PLA2G4E, PON1, PRDM11, PSAP, PSG5, PSIP1, PTK7, RGS2, RGS7, SCLY, SCN7A, SDK2, SERPINE1, SET, SGCE, SGCZ, SIGLEC7, SLC3A1, SLC43A2, SLC6A2, SLC6A3, SLC6A4, SNAPC2, SNRNP70, SRD5A1,
TACR1, TAL1, TCF3, TMEM132D, TMEM132E, TMEM98, TNF, TNFRSF1B, TPH1, TPH2, TSHZ1, TSPO, VPS51, WASF1
